# abnormality of the odontoid process

Organism: Homo sapiens
Source: Harmonizome dataset HPO Gene-Disease Associations
Set type: phenotype
Association: gene-phenotype associations by mapping disease genes to disease phenotypes
Measurement: association by data aggregation

Abnormality of the dens of the axis, which is also known as the odontoid process. (Human Phenotype Ontology, HP_0003310)

Genes (20):
DLL3, TRAPPC2, NFIX, HES7, GUSB, DDR2, GLB1, ARSB, TRPV4, GNPTAB, RAB33B, FLNA, DYM, COMP, GALNS, IDUA, EIF2AK3, FGD1, COL2A1, FLNB

Link: http://compbio.charite.de/hpoweb/showterm?id=HP:0003310
